Organism: Mus musculus
Source: Gene Ontology annotations
Aspect: biological process
Evidence codes: IDA direct assay

Genes annotated directly (1):
- Trem2 (triggering receptor expressed on myeloid cells 2): involved in, IDA PMID:12847223

GO term: detection of lipoteichoic acid
The series of events in which a lipoteichoic acid stimulus is received by a cell and converted into a molecular signal; lipoteichoic acid is a major component of the cell wall of gram-positive bacteria and typically consists of a chain of glycerol-phosphate repeating units linked to a glycolipid anchor.
Identifier: GO:0070392
Synonyms: detection of LTA
Parent terms: is a detection of molecule of bacterial origin; is a response to lipoteichoic acid
